Organism: Mus musculus
Source: miEAA, NPInter precursor

microRNAs (3):
mmu-mir-125a, mmu-mir-125b-1, mmu-mir-212

microRNA set: NONMMUG020651
